Gene list: OAS2
Species: Homo sapiens
Database: Harmonizome dataset Pathway Commons Protein-Protein Interactions
Description: 2'-5'-oligoadenylate synthetase 2, 69/71kDa. This gene encodes a member of the 2-5A synthetase family, essential proteins involved in the innate immune response to viral infection. The encoded protein is induced by interferons and uses adenosine triphosphate in 2'-specific nucleotidyl transfer reactions to synthesize 2',5'-oligoadenylates (2-5As). These molecules activate latent RNase L, which results in viral RNA degradation and the inhibition of viral replication. The three known members of this gene family are located in a cluster on chromosome 12. Alternatively spliced transcript variants encoding different isoforms have been described. [provided by RefSeq, Jul 2008] (NCBI Entrez Gene Database, 4939)
Link: http://www.ncbi.nlm.nih.gov/gene/4939
Set type: interacting protein
Association: protein-protein associations from low-throughput or high-throughput protein-protein interaction data
Measurement: association by data aggregation

Genes (3):
- APP (amyloid beta precursor protein)
- TAF1 (TATA-box binding protein associated factor 1)
- UBC (ubiquitin C)
